# ZTTK syndrome

Organism: Xenopus tropicalis
Source: Alliance of Genome Resources disease annotations
Evidence codes: IEA electronic annotation

A syndrome characterized by delayed psychomotor development and intellectual disability that has material basis in heterozygous mutation in the SON gene on chromosome 21q22.

Associated genes (1):
- son (SON DNA binding protein): implicated via orthology, IEA based on SON (Hsa), Son (Mmu)

Identifier: DOID:0060953
Synonyms: SON-RELATED CONDITION; Zhu-Tokita-Takenouchi-Kim syndrome; ZTTK MULTIPLE CONGENITAL ANOMALIES-MENTAL RETARDATION SYNDROME; ZTTKS
Parent terms: is a autosomal dominant disease; is a intellectual disability; is a syndrome; is a Musculoskeletal Abnormalities; is a Multiple Abnormalities; is a Psychomotor Disorders
